# Fetal Development-L1-Purkinje Neurons

Organism: Homo sapiens
Source: Enrichr library Azimuth 2023
Set type: marker genes of a cell type
Resource: https://azimuth.hubmapconsortium.org/

Genes (9):
ADGRB3 ADGRL2 AUTS2 EBF1 FOXP2 GRID2 GRIK1 NRG1 RORA
